Organism: Homo sapiens
Source: Harmonizome dataset GeneRIF Biological Term Annotations
Set type: biological term
Association: gene-biological term associations from literature-supported statements describing functions of genes
Measurement: association by literature curation

Genes (43):
- TNP2 (transition protein 2)
- NCBP1 (nuclear cap binding protein subunit 1)
- CTAG1B (cancer/testis antigen 1B)
- PARN (poly(A)-specific ribonuclease)
- NKX2-2 (NK2 homeobox 2)
- UBE2C (ubiquitin conjugating enzyme E2 C)
- BSG (basigin (Ok blood group))
- PTEN (phosphatase and tensin homolog)
- ARHGEF2 (Rho/Rac guanine nucleotide exchange factor 2)
- CALB2 (calbindin 2)
- MTOR (mechanistic target of rapamycin kinase)
- SAMHD1 (SAM and HD domain containing deoxynucleoside triphosphate triphosphohydrolase 1)
- BPY2C (basic charge Y-linked 2C)
- PLCZ1 (phospholipase C zeta 1)
- VDR (vitamin D receptor)
- INA (internexin neuronal intermediate filament protein alpha)
- MMP2 (matrix metallopeptidase 2)
- HLA-DRB1 (major histocompatibility complex, class II, DR beta 1)
- CIC (capicua transcriptional repressor)
- EWSR1 (EWS RNA binding protein 1)
- KIT (KIT proto-oncogene, receptor tyrosine kinase)
- MFN2 (mitofusin 2)
- KLF4 (KLF transcription factor 4)
- BPY2B (basic charge Y-linked 2B)
- AMACR (alpha-methylacyl-CoA racemase)
- ERG (ETS transcription factor ERG)
- IGF1R (insulin like growth factor 1 receptor)
- ORC2 (origin recognition complex subunit 2)
- PRPH (peripherin)
- PIK3CA (phosphatidylinositol-4,5-bisphosphate 3-kinase catalytic subunit alpha)
- ACRV1 (acrosomal vesicle protein 1)
- SLC29A4 (solute carrier family 29 member 4)
- RPS6KB1 (ribosomal protein S6 kinase B1)
- CDC20 (cell division cycle 20)
- BPY2 (basic charge Y-linked 2)
- CRX (cone-rod homeobox)
- PROM1 (prominin 1)
- DUX4L1 (double homeobox 4 like 1 (pseudogene))
- ROPN1 (rhophilin associated tail protein 1)
- POLDIP3 (DNA polymerase delta interacting protein 3)
- WT1 (WT1 transcription factor)
- TNP1 (transition protein 1)
- FGFR3 (fibroblast growth factor receptor 3)

Gene list: round
